Organism: Homo sapiens
Source: Enrichr library BioPlex 2017
Set type: proteins that physically interact with the named protein or belong to its complex
Resource: http://bioplex.hms.harvard.edu/

Genes (13):
HLA-F, DEF8, LHX6, IER2, SSH3, OLFM2, SPATA1, IQCN, ARHGAP25, TRIM35, SCML4, TKT, SKP2

Set: KDM5C
